GO term: nose morphogenesis
Species: Homo sapiens
Database: Gene Ontology annotations
Description: The process in which the anatomical structures of the nose are generated and organized. The nose is the specialized structure of the face that serves as the organ of the sense of smell and as part of the respiratory system. Includes the nasi externus (external nose) and cavitas nasi (nasal cavity).
Identifier: GO:0043585
Synonyms: nasus morphogenesis
Parent terms: is a sensory organ morphogenesis; part of nose development
Aspect: biological process
Evidence codes: IMP mutant phenotype; ISS sequence or structural similarity; TAS traceable author statement

Genes annotated directly (3):
- GLI3 (GLI family zinc finger 3): involved in, TAS PMID:11001584
- SKI (SKI proto-oncogene): involved in, ISS
- STRA6 (signaling receptor and transporter of retinol STRA6): involved in, IMP PMID:17273977
